Organism: Rattus norvegicus
Source: Alliance of Genome Resources disease annotations
Evidence codes: IEA electronic annotation

Associated genes (1):
- Ccdc88c (coiled-coil and HOOK domain protein 88C): implicated via orthology, IEA based on CCDC88C (Hsa)

Disease: congenital hydrocephalus 1
A congenital hydrocephalus that has material basis in homozygous mutation in the CCDC88C gene on chromosome 14q32.
Identifier: DOID:0070682
Synonyms: HYC1; nonsyndromic hydrocephalus, autosomal recessive 1
Parent terms: is a autosomal recessive disease; is a congenital hydrocephalus
